Gene list: cyp2e1
Species: Homo sapiens
Database: Harmonizome dataset GeneRIF Biological Term Annotations
Description: cytochrome P450, family 2, subfamily E, polypeptide 1. This gene encodes a member of the cytochrome P450 superfamily of enzymes. The cytochrome P450 proteins are monooxygenases which catalyze many reactions involved in drug metabolism and synthesis of cholesterol, steroids and other lipids. This protein localizes to the endoplasmic reticulum and is induced by ethanol, the diabetic state, and starvation. The enzyme metabolizes both endogenous substrates, such as ethanol, acetone, and acetal, as well as exogenous substrates including benzene, carbon tetrachloride, ethylene glycol, and nitrosamines which are premutagens found in cigarette smoke. Due to its many substrates, this enzyme may be involved in such varied processes as gluconeogenesis, hepatic cirrhosis, diabetes, and cancer. [provided by RefSeq, Jul 2008] (NCBI Entrez Gene Database, 1571)
Set type: biological term
Association: gene-biological term associations from literature-supported statements describing functions of genes
Measurement: association by literature curation

Genes (43):
- CYP2C8 (cytochrome P450 family 2 subfamily C member 8)
- CYP2E1 (cytochrome P450 family 2 subfamily E member 1)
- CSH1 (chorionic somatomammotropin hormone 1)
- NQO1 (NAD(P)H quinone dehydrogenase 1)
- HSPA5 (heat shock protein family A (Hsp70) member 5)
- CYP2D6 (cytochrome P450 family 2 subfamily D member 6 (gene/pseudogene))
- BID (BH3 interacting domain death agonist)
- CYP2C19 (cytochrome P450 family 2 subfamily C member 19)
- GSTO1 (glutathione S-transferase omega 1)
- CAT (catalase)
- INS (insulin)
- SOD1 (superoxide dismutase 1)
- KRT8 (keratin 8)
- GSTP1 (glutathione S-transferase pi 1)
- CYP1A2 (cytochrome P450 family 1 subfamily A member 2)
- HMOX1 (heme oxygenase 1)
- HSP90B1 (heat shock protein 90 beta family member 1)
- HNF4A (hepatocyte nuclear factor 4 alpha)
- PTGS2 (prostaglandin-endoperoxide synthase 2)
- ALAD (aminolevulinate dehydratase)
- NAT2 (N-acetyltransferase 2)
- CYP3A5 (cytochrome P450 family 3 subfamily A member 5)
- EPHX1 (epoxide hydrolase 1)
- NFAT5 (nuclear factor of activated T cells 5)
- ADH1C (alcohol dehydrogenase 1C (class I), gamma polypeptide)
- KRT18 (keratin 18)
- AHR (aryl hydrocarbon receptor)
- GSTO2 (glutathione S-transferase omega 2)
- SULT1A1 (sulfotransferase family 1A member 1)
- THY1 (Thy-1 cell surface antigen)
- CYP2C9 (cytochrome P450 family 2 subfamily C member 9)
- SOD2 (superoxide dismutase 2)
- GSTT1 (glutathione S-transferase theta 1)
- CTNNB1 (catenin beta 1)
- CYP3A4 (cytochrome P450 family 3 subfamily A member 4)
- CYP2A7 (cytochrome P450 family 2 subfamily A member 7)
- ALDH2 (aldehyde dehydrogenase 2 family member)
- IL4 (interleukin 4)
- TGFB1 (transforming growth factor beta 1)
- CYP1A1 (cytochrome P450 family 1 subfamily A member 1)
- ADH1B (alcohol dehydrogenase 1B (class I), beta polypeptide)
- GSTM1 (glutathione S-transferase mu 1)
- CYP2A6 (cytochrome P450 family 2 subfamily A member 6)
